# Reye syndrome-like episodes

Organism: Homo sapiens
Source: Human Phenotype Ontology gene annotations

Repeated occurrences of acute noninflammatory encephalopathy and fatty degenerative liver failure.

Genes with this phenotype in their diseases (4):
- FBP1 (fructose-bisphosphatase 1): Fructose-1,6-bisphosphatase deficiency (ORPHA:348, occasional)
- HMGCL (3-hydroxy-3-methylglutaryl-CoA lyase): 3-hydroxy-3-methylglutaric aciduria (ORPHA:20, frequent)
- MPV17 (mitochondrial inner membrane protein MPV17): mitochondrial DNA depletion syndrome 6 (hepatocerebral type) (OMIM:256810)
- NAGS (N-acetylglutamate synthase): Hyperammonemia due to N-acetylglutamate synthase deficiency (ORPHA:927, very rare)

Identifier: HP:0006582
Parent terms: is a Acute encephalopathy; is a Abnormal hepatobiliary system physiology
